GO term: intraciliary transport particle B
Species: Bos taurus
Database: Gene Ontology annotations
Description: The larger subcomplex of the intraciliary transport particle; characterized complexes have molecular weights around 550 kDa.
Identifier: GO:0030992
Synonyms: intraflagellar transport complex B; intraflagellar transport particle B
Parent terms: is a protein-containing complex; part of intraciliary transport particle
Aspect: cellular component
Evidence codes: IBA biological aspect of ancestor; IEA electronic annotation; ISS sequence or structural similarity

Genes annotated directly (10):
- IFT70B (tetratricopeptide repeat domain 30B): part of, IBA
- IFT57 (intraflagellar transport 57): part of, ISS; IBA
- IFT27 (intraflagellar transport 27): part of, ISS; IBA; IEA
- UBXN10 (UBX domain protein 10): colocalizes with, IEA
- IFT46 (intraflagellar transport 46): part of, IEA; ISS; IBA
- IFT20 (intraflagellar transport 20): part of, ISS; IEA
- IFT56 (intraflagellar transport 56): part of, IBA; IEA
- IFT54 (intraflagellar transport 54): part of, IBA; IEA
- IFT70A (tetratricopeptide repeat domain 30A): part of, IBA
- IFT22 (intraflagellar transport 22): part of, ISS

Genes annotated directly: part of, IEA (8):
- IFT74 (intraflagellar transport 74)
- G3N118
- IFT172 (intraflagellar transport 172)
- IFT81 (intraflagellar transport 81)
- IFT52 (intraflagellar transport 52)
- IFT25 (intraflagellar transport 25)
- IFT88 (intraflagellar transport 88)
- IFT80 (intraflagellar transport 80)
